Disease: Loeys-Dietz syndrome 6
Species: Mus musculus
Database: Alliance of Genome Resources disease annotations
Description: A Loeys-Dietz syndrome characterized by aortic/arterial aneurysm and dissection in association with connective tissue findings that has material basis in heterozygous mutation in the SMAD2 gene (601366) on chromosome 18q21.
Identifier: DOID:0060964
Synonyms: LDS6
Parent terms: is a Loeys-Dietz syndrome
Evidence codes: IEA electronic annotation

Associated genes (1):
- Smad2 (SMAD family member 2): implicated via orthology, IEA based on SMAD2 (Hsa)
